Gene list: Invasive Pituitary Adenoma
Species: Homo sapiens
Database: Harmonizome dataset DisGeNET Gene-Disease Associations
Link: https://www.disgenet.org/browser/0/1/0/C2960725
Set type: disease
Association: gene-disease associations curated from genetic association studies
Measurement: genetic association by data aggregation from genome-wide association and other genetic association studies

Genes (14):
AKT3, CAV1, CIRBP, DNMT1, DNMT3A, FOXC1, GH1, MMP8, NME1, PLAG1, PRL, TIMP1, TWSG1, VEGFA
